Organism: Saccharomyces cerevisiae S288C
Source: Gene Ontology annotations
Aspect: molecular function
Evidence codes: IBA biological aspect of ancestor; IDA direct assay; IEA electronic annotation; RCA reviewed computational analysis

Genes annotated directly (1):
- ERG26 (sterol-4-alpha-carboxylate 3-dehydrogenase (decarboxylating)): enables, IDA PMID:9811880; IEA; IBA; RCA (part of ergosterol biosynthetic process; occurs in cytosol; has input NAD(P)(+); has input 4alpha-carboxyzymosterol(1-); has output NAD(P)H); 3 more

GO term: 3-beta-hydroxysteroid dehydrogenase [NAD(P)+]/C4-decarboxylase activity
Catalysis of the reaction: a 3-beta-hydroxysteroid-4-alpha-carboxylate + NADP+ = a 3-oxosteroid + CO2 + NADPH.
Identifier: GO:0000252
Synonyms: 3beta-hydroxy-4beta-methyl-5alpha-cholest-7-ene-4alpha-carboxylate:NAD(P)+ 3-oxidoreductase (decarboxylating); C-3 sterol dehydrogenase (C-4 sterol decarboxylase) activity
Parent terms: is a steroid dehydrogenase activity, acting on the CH-OH group of donors, NAD or NADP as acceptor
Child terms with annotated genes: 3-beta-hydroxysteroid dehydrogenase (NAD+)/C4-decarboxylase activity (1)
